# Blood Urea Nitrogen

Organism: Homo sapiens
Source: Enrichr library PhenGenI Association 2021
Set type: genes mapped to variants associated with a trait
Resource: https://www.ncbi.nlm.nih.gov/gap/phegeni

Genes (110):
ACVR1 AOAH ARHGEF28 ARL2BPP8 ARL4AP1 BCAS3 BCL6 BMP2 BRINP2 CACNA1B CACNA1C CDH19 CDH7 CDK1 CIMAP1D COL6A2 CYLC2 DELEC1 DEPDC1 DEPDC1-AS1 DGKG ENC1 ENTREP2 EPHA6 ESR1
GALNT14 GBA1LP GNAS GORAB HECTD4 HNRNPA1L3 HNRNPA1P4 HTR5A IFTAP INSIG1 IRF2BP2 KBTBD8 KCNK13 KCNN3 KLHL1 LDB2 LINC00618 LINC00824 LINC00977 LINC01550 LINC02911 LOC100133077 LOC101928338 LOC101928721 LOC101928748
LOC284825 LOC401478 LPP-AS2 LRRC4C LRRC7 LRRC72 MACROD2 MB21D2 MECOM MIR4418 MIR8062 MRPS21P6 MYOM1 NKX2-5 PAX8 PES1P1 PGBD3P1 PLCXD2 PLEKHD1 PRPF19P1 PSMA6P3 RALYL RFC3P1 RNA5SP291 RNF146
RPL21P41 RPL21P75 RPL36AP17 RPL7AP56 RPS27P18 RPS2P27 RPS2P34 RPS4XP9 RPS6KA2 RPS6P12 RPS6P20 RPS6P21 RSPO3 SEC16B SLC14A2 SLC16A7 SLC30A8 SNRPCP4 SOSTDC1 SP110 SRSF1P1 STC2 TARBP1 TBC1D22A TFAP2B
TFCP2L1 TMEM171 TMEM174 TMEM196 TOM1L1 TRIM67 TXNP2 UNCX WDR72 ZBTB40
